Organism: Mus musculus
Source: Enrichr library KOMP2 Mouse Phenotypes 2022
Set type: genes associated with a phenotype
Resource: https://www.mousephenotype.org/

Genes (222):
Mas1, Fancl, Ghrh, Dnase1l2, Phf5a, Myh1, Lepr, Uhrf2, Ppp1r9b, Emx1, Clpp, Nisch, Nmnat1, Pepd, Ghrhr, Dynlrb1, Cep19, Pdxp, Duoxa2, Atxn7, Rwdd1, Rbpms2, Dbx2, Tmem273, Ube4a,
Agpat4, Trim37, Hyal4, Scn3b, Fbf1, Xylb, Mmaa, Mrap2, Tanc2, Sra1, Smoc2, Atp8b1, Cnih2, Sncb, Mrps35, Ncor2, Chrna7, Kdg4, Trappc2l, Ankrd9, Mapkapk2, Cyp2u1, Bptf, Tex2, Dmd,
Stag3, Ppp2r5e, Coq8b, Pcyox1l, Prdm14, Gzf1, Ptp4a1, Kmt2c, Cyp17a1, Grm3, Foxk2, Chd2, Bcl11b, Ncald, Bach2, Dusp16, Atg4c, Hhatl, Cog6, Fgl1, Arl2bp, Scaf11, Pgd, Golph3, Bbs5,
Xkr4, Cnot4, Atp8b4, Eif2b5, Tlk2, Adnp2, Sfrp2, Sdsl, Vwce, Kcnj16, Penk, Cers5, Fbn2, Lce1f, Hectd3, Akt2, Kiss1r, Dhx40, Rbbp4, Dennd5b, Mrm3, Adamts4, Myc, Gmds, Strbp,
Gulp1, Rer1, Ndufa10, Dpp8, Dnajb14, Fgf20, Ppp2r2a, Hspb6, Slc44a1, Cyb561, Selenot, Pfkfb3, Tpgs2, Rbm22, Slc9d1, Pcif1, Csnk2a2, Klhl9, Minar2, Kdelr2, Septin5, Ppil3, Mep1a, Bap1, Clcnkb,
Lurap1, Nog, Tsks, Ajap1, Txndc11, Pias2, Kbtbd7, Safb2, Cpne7, Slc38a10, Angel1, Tmem256, Gnl1, Rab28, Arhgap10, Mamld1, Thra, Bscl2, Rhoq, Pkp4, Ufsp2, Stk35, Slc38a3, Nek1, Ube2j2,
Acp2, Arhgap17, Plag1, Cyp27b1, Atp13a3, Lrrc4b, Pals2, Krt35, Postn, Nr2f6, Grin2d, Odad3, Dipk2b, Nhlh2, Ptp4a2, Usp38, Anapc7, Mgrn1, Rab24, Slc9a4, Dym, Camsap3, Cramp1, Pfdn2, Gal3st1,
Ikzf5, Hbs1l, Trip13, Itch, Tmem132a, Aak1, Rnf10, Phf20l1, Gnao1, Pitx3, Elk4, Cntd1, Fndc3a, Vkorc1l1, Sgta, Tspan13, Mmp2, Htr3b, Ppm1a, Spata22, Ablim1, Tafa3, Mos, Gdf5, Npepps,
Rad1, Nrxn1, Runx2, Slc51b, Pitpnm3, Wdr45, Kdm3a, Sik3, Tmod2, Cbarp, Zbtb48, Phrf1, Ier5l, Tram1, Spred1, Cnksr2, Bmpr1b, Rsbn1, Syn3, Tent5a, Aurka, Cyb5d1

Gene list: Abnormal Bone Structure (MP:0003795)
